Organism: Homo sapiens
Source: Enrichr library Rare Diseases AutoRIF Gene Lists
Set type: genes associated with a disease
Resource: https://amp.pharm.mssm.edu/geneshot/

Genes (11):
- ABO (ABO, alpha 1-3-N-acetylgalactosaminyltransferase and alpha 1-3-galactosyltransferase)
- AMT (aminomethyltransferase)
- ANG (angiogenin)
- BOLL (boule RNA binding protein)
- CAST (calpastatin)
- CD4 (CD4 molecule)
- FDPS (farnesyl diphosphate synthase)
- FRY (FRY microtubule binding protein)
- PLG (plasminogen)
- SERPING1 (serpin family G member 1)
- TTPA (alpha tocopherol transfer protein)

Gene list: Conjunctivitis ligneous
